Organism: Homo sapiens
Source: Gene Ontology annotations
Aspect: biological process
Evidence codes: IDA direct assay; IEA electronic annotation; IMP mutant phenotype; ISS sequence or structural similarity

Genes annotated directly (7):
- PTH (parathyroid hormone): involved in, IMP PMID:11604398
- SNCA (synuclein alpha): involved in, IDA PMID:15641770
- ADCYAP1R1 (ADCYAP receptor type I): involved in, IEA
- PTH1R (parathyroid hormone 1 receptor): involved in, ISS
- CD244 (CD244 molecule): involved in, IDA PMID:8376943
- NTSR1 (neurotensin receptor 1): involved in, IEA
- AVPR1B (arginine vasopressin receptor 1B): involved in, IDA PMID:9322919

Further genes annotated to more specific terms (4):
- LHCGR (luteinizing hormone/choriogonadotropin receptor)
- P2RY6 (pyrimidinergic receptor P2Y6)
- GPER1 (G protein-coupled estrogen receptor 1)
- P2RY1 (purinergic receptor P2Y1)

GO term: positive regulation of inositol phosphate biosynthetic process
Any process that increases the rate, frequency or extent of inositol phosphate biosynthesis. Inositol phosphate biosynthetic processes are the chemical reactions and pathways resulting in the formation of an inositol phosphate, 1,2,3,4,5,6-cyclohexanehexol, with one or more phosphate groups attached.
Identifier: GO:0060732
Parent terms: is a positive regulation of phosphorus metabolic process; is a regulation of inositol phosphate biosynthetic process; is a positive regulation of carbohydrate metabolic process; is a positive regulation of alcohol biosynthetic process
Regulates: positively regulates inositol phosphate biosynthetic process
Child terms with annotated genes: positive regulation of inositol trisphosphate biosynthetic process (4)
